Organism: Rattus norvegicus
Source: Rat Genome Database disease ontology annotations
Evidence codes: IAGP association of genotype and phenotype; ISO sequence orthology

Genes annotated directly (16):
- Dlst (dihydrolipoamide S-succinyltransferase): ISO from ClinVar PMID:25741868
- Birc2 (baculoviral IAP repeat-containing 2): exacerbates, ISO PMID:31964418
- Sdhd (succinate dehydrogenase complex subunit D): ISO from ClinVar PMID:10323245; ISO from ClinVar PMID:10657297; ISO PMID:10657297; 1 more
- Sdhb (succinate dehydrogenase complex iron sulfur subunit B): ISO from ClinVar PMID:11404820; ISO PMID:11404820; ISO from CTD PMID:19927285; 3 more
- Sdha (succinate dehydrogenase complex flavoprotein subunit A): ISO from ClinVar PMID:11423010
- Bap1 (BRCA1 associated deubiquitinase 1): ISO from CTD PMID:25231345
- Cdkn1b (cyclin-dependent kinase inhibitor 1B): IAGP PMID:12036912
- Max (MYC associated transcriptional regulator X): ISO from ClinVar PMID:1459463; ISO from ClinVar PMID:21685915
- Sdhc (succinate dehydrogenase complex subunit C): ISO from ClinVar PMID:11062460; ISO PMID:11062460; ISO from ClinVar PMID:12658451
- Naip6 (NLR family, apoptosis inhibitory protein 6): exacerbates, ISO PMID:31964418
- Cdkn1b<we>: IAGP PMID:12036912
- Tmem127 (transmembrane protein 127): ISO from ClinVar PMID:16199547; ISO from ClinVar PMID:20154675
- Nf1 (neurofibromin 1): ISO from ClinVar PMID:10712197
- Sdhaf2 (succinate dehydrogenase complex assembly factor 2): ISO from ClinVar PMID:16199547
- Sstr2 (somatostatin receptor 2): ISO from CTD PMID:29163802
- Vhl (von Hippel-Lindau tumor suppressor): ISO from ClinVar PMID:12624160

Further genes annotated to more specific terms (63):
- Afg3l2 (AFG3 like matrix AAA peptidase subunit 2)
- Als2 (alsin Rho guanine nucleotide exchange factor ALS2)
- Apeh (acylaminoacyl-peptide hydrolase)
- B9d1 (B9 domain containing 1)
- C8h11orf52 (similar to human chromosome 11 open reading frame 52)
- Cacna1d (calcium voltage-gated channel subunit alpha1 D)
- Cartpt (CART prepropeptide)
- Ccdc30 (coiled-coil domain containing 30)
- Cdc27 (cell division cycle 27)
- Cdk5rap2 (CDK5 regulatory subunit associated protein 2)
- Cdk5rap3 (CDK5 regulatory subunit associated protein 3)
- Coa8 (cytochrome c oxidase assembly factor 8)
- Cox15 (cytochrome c oxidase assembly factor COX15)
- Csde1 (cold shock domain containing E1)
- Cstf1 (cleavage stimulation factor subunit 1)
- Ddx19a (DEAD-box helicase 19A)
- Eif3e (eukaryotic translation initiation factor 3 subunit E)
- Enox2 (ecto-NOX disulfide-thiol exchanger 2)
- Fem1b (fem-1 homolog B)
- Ganab (glucosidase II alpha subunit)
- Gmpr (guanosine monophosphate reductase)
- Hes1 (hes family bHLH transcription factor 1)
- Hsp90aa1 (heat shock protein 90 alpha family class A member 1)
- Ide (insulin degrading enzyme)
- Lipj (lipase family member J)
- Malt1 (MALT1 paracaspase)
- Mier2 (MIER family member 2)
- Mir34b (microRNA 34b)
- Mir34c (microRNA 34c)
- Mtm1 (myotubularin 1)
- Nsmce4a (NSE4A component of SMC5/6 complex)
- Pcyox1 (prenylcysteine oxidase 1)
- Pex3 (peroxisomal biogenesis factor 3)
- Phc3 (polyhomeotic homolog 3)
- Pik3c2a (phosphatidylinositol-4-phosphate 3-kinase, catalytic subunit type 2 alpha)
- Pilral1 (paired immunoglobin-like type 2 receptor alpha like 1)
- Pip4k2b (phosphatidylinositol-5-phosphate 4-kinase type 2 beta)
- Pou2f1 (POU class 2 homeobox 1)
- Prkar1a (protein kinase cAMP-dependent type I regulatory subunit alpha)
- Psme4 (proteasome activator subunit 4)
- Ptk6 (protein tyrosine kinase 6)
- Ptprd (protein tyrosine phosphatase, receptor type, D)
- Rars2 (arginyl-tRNA synthetase 2, mitochondrial)
- Riok1 (RIO kinase 1)
- Riox2 (ribosomal oxygenase 2)
- Rsrc2 (arginine and serine rich coiled-coil 2)
- Samd15 (sterile alpha motif domain containing 15)
- Sirt6 (sirtuin 6)
- Slc25a11 (solute carrier family 25 member 11)
- Srebf2 (sterol regulatory element binding transcription factor 2)
- Stk40 (serine/threonine kinase 40)
- Tfr2 (transferrin receptor 2)
- Tmem208 (transmembrane protein 208)
- Tp53bp1 (tumor protein p53 binding protein 1)
- Trim31 (tripartite motif-containing 31)
- Tsga10 (testis specific 10)
- Tsga13 (testis specific, 13)
- Usp9x (ubiquitin specific peptidase 9, X-linked)
- Vegfa (vascular endothelial growth factor A)
- Vezt (vezatin, adherens junctions transmembrane protein)
- Vsig4 (V-set and immunoglobulin domain containing 4)
- Xpot (exportin for tRNA)
- Zmynd11 (zinc finger, MYND-type containing 11)

Disease: paraganglioma
A pheochromocytoma that arises in extraadrenal sympathetic ganglia.
Identifier: DOID:0050773
Synonyms: CBT1; chemodectoma; chemodectomas; Extra-Adrenal Paraganglioma; Extra-Adrenal Paragangliomas; extra-adrenal sympathetic paraganglioma
Parent terms: is a autosomal dominant disease; is a pheochromocytoma
Child terms with annotated genes: Carney-Stratakis syndrome (6); Carotid Body Tumor (2); Glomus Jugulare Tumor (3); Glomus Tympanicum Tumor (1); Hereditary Paraganglioma-Pheochromocytoma Syndromes (67); Carney Triad (3)
